# gliogenesis (GO:0042063)

Organism: Homo sapiens
Source: miEAA, GO Annotations indirect mature

microRNAs (297):
hsa-miR-30c-1-3p, hsa-miR-185-5p, hsa-miR-1245a, hsa-miR-940, hsa-miR-6716-3p, hsa-miR-548c-3p, hsa-miR-4426, hsa-miR-498-5p, hsa-miR-504-5p, hsa-miR-30a-5p, hsa-miR-30b-3p, hsa-miR-4772-3p, hsa-miR-6783-3p, hsa-miR-124-3p, hsa-miR-3612, hsa-miR-147a, hsa-miR-373-5p, hsa-miR-4291, hsa-miR-195-5p, hsa-miR-4753-3p, hsa-miR-4638-5p, hsa-miR-5739, hsa-miR-6769b-5p, hsa-miR-6790-3p, hsa-miR-548b-3p,
hsa-miR-670-3p, hsa-miR-767-5p, hsa-miR-1307-3p, hsa-miR-3689a-3p, hsa-miR-2054, hsa-miR-26b-5p, hsa-miR-6505-3p, hsa-miR-644a, hsa-miR-183-3p, hsa-miR-1972, hsa-miR-1179, hsa-miR-6838-5p, hsa-miR-7849-3p, hsa-miR-6836-5p, hsa-miR-23a-5p, hsa-miR-301a-5p, hsa-miR-34c-5p, hsa-miR-3122, hsa-miR-6871-3p, hsa-miR-8082, hsa-miR-302c-5p, hsa-miR-500a-5p, hsa-miR-6782-3p, hsa-miR-4761-5p, hsa-miR-8064,
hsa-miR-4647, hsa-miR-301b-5p, hsa-miR-6890-3p, hsa-miR-4308, hsa-miR-6756-5p, hsa-miR-513c-3p, hsa-miR-2467-3p, hsa-miR-548k, hsa-miR-455-3p, hsa-miR-34a-5p, hsa-miR-25-5p, hsa-miR-4256, hsa-miR-105-5p, hsa-miR-617, hsa-miR-3689c, hsa-miR-6761-5p, hsa-miR-4483, hsa-miR-5587-5p, hsa-miR-378a-3p, hsa-miR-1233-5p, hsa-miR-4252, hsa-miR-888-5p, hsa-miR-22-3p, hsa-miR-5091, hsa-miR-548av-5p,
hsa-miR-199a-5p, hsa-miR-6852-5p, hsa-miR-761, hsa-miR-3928-3p, hsa-miR-6821-3p, hsa-miR-4443, hsa-miR-6785-5p, hsa-miR-6766-5p, hsa-miR-29b-3p, hsa-miR-3619-5p, hsa-miR-1293, hsa-miR-8079, hsa-miR-187-5p, hsa-miR-6742-3p, hsa-miR-203a-5p, hsa-miR-7853-5p, hsa-miR-342-3p, hsa-miR-4257, hsa-miR-149-3p, hsa-miR-302d-5p, hsa-miR-20b-5p, hsa-miR-6513-3p, hsa-miR-29c-3p, hsa-miR-640, hsa-miR-4643,
hsa-miR-34b-3p, hsa-miR-1236-3p, hsa-miR-329-3p, hsa-miR-515-5p, hsa-miR-6799-5p, hsa-miR-196a-5p, hsa-miR-4714-5p, hsa-miR-335-5p, hsa-miR-452-5p, hsa-miR-500b-3p, hsa-miR-1-5p, hsa-miR-216b-5p, hsa-miR-4269, hsa-miR-7855-5p, hsa-miR-222-3p, hsa-miR-512-5p, hsa-miR-1266-3p, hsa-miR-6715a-3p, hsa-miR-4728-5p, hsa-miR-362-5p, hsa-miR-3130-5p, hsa-miR-363-5p, hsa-miR-5571-5p, hsa-miR-1827, hsa-miR-922,
hsa-miR-6513-5p, hsa-miR-4537, hsa-miR-6516-5p, hsa-miR-6780a-5p, hsa-miR-501-3p, hsa-let-7b-5p, hsa-miR-6894-5p, hsa-miR-5682, hsa-miR-4326, hsa-miR-3159, hsa-miR-384, hsa-miR-6515-3p, hsa-miR-1234-3p, hsa-miR-424-5p, hsa-miR-6757-3p, hsa-miR-140-3p, hsa-miR-6883-5p, hsa-miR-650, hsa-miR-449b-5p, hsa-miR-4662b, hsa-miR-892b, hsa-miR-3922-5p, hsa-miR-603, hsa-miR-129-5p, hsa-miR-5195-3p,
hsa-miR-885-3p, hsa-miR-199b-5p, hsa-miR-652-3p, hsa-miR-26a-5p, hsa-miR-4310, hsa-miR-658, hsa-miR-6791-3p, hsa-miR-615-3p, hsa-miR-491-3p, hsa-miR-3180-5p, hsa-miR-155-3p, hsa-miR-4742-5p, hsa-miR-3165, hsa-miR-30c-2-3p, hsa-miR-103a-3p, hsa-miR-3915, hsa-miR-3688-5p, hsa-miR-541-5p, hsa-miR-4693-3p, hsa-miR-219a-2-3p, hsa-miR-1825, hsa-miR-1298-5p, hsa-miR-7847-3p, hsa-miR-302f, hsa-miR-3613-5p,
hsa-miR-214-5p, hsa-miR-3663-3p, hsa-miR-371b-5p, hsa-miR-449c-5p, hsa-miR-205-5p, hsa-miR-1247-3p, hsa-miR-16-5p, hsa-miR-6511a-5p, hsa-miR-4717-5p, hsa-miR-34a-3p, hsa-miR-4534, hsa-miR-7161-3p, hsa-miR-6769a-5p, hsa-miR-497-5p, hsa-miR-30a-3p, hsa-miR-6801-5p, hsa-miR-4284, hsa-miR-4482-5p, hsa-miR-7107-5p, hsa-miR-891a-3p, hsa-miR-765, hsa-miR-6748-5p, hsa-miR-6715b-5p, hsa-miR-6715b-3p, hsa-miR-887-5p,
hsa-miR-548v, hsa-miR-214-3p, hsa-miR-34b-5p, hsa-miR-3913-5p, hsa-miR-203a-3p, hsa-miR-200a-3p, hsa-miR-4485-5p, hsa-miR-561-5p, hsa-miR-195-3p, hsa-miR-5197-5p, hsa-miR-3685, hsa-miR-129-2-3p, hsa-miR-621, hsa-miR-513a-3p, hsa-miR-3138, hsa-miR-616-5p, hsa-miR-2682-5p, hsa-miR-4692, hsa-miR-6868-5p, hsa-miR-1303, hsa-miR-8485, hsa-miR-502-3p, hsa-miR-4514, hsa-miR-8054, hsa-miR-193b-3p,
hsa-miR-494-3p, hsa-miR-221-3p, hsa-miR-371a-5p, hsa-miR-21-5p, hsa-miR-372-5p, hsa-miR-6132, hsa-miR-29a-3p, hsa-miR-6788-5p, hsa-miR-4680-3p, hsa-miR-6779-5p, hsa-miR-450a-1-3p, hsa-miR-15a-5p, hsa-miR-548n, hsa-miR-33a-3p, hsa-miR-320a-3p, hsa-miR-500b-5p, hsa-miR-939-3p, hsa-miR-211-5p, hsa-miR-362-3p, hsa-miR-4491, hsa-miR-15b-5p, hsa-miR-3689b-3p, hsa-miR-137-3p, hsa-miR-491-5p, hsa-miR-6745,
hsa-miR-3911, hsa-miR-6829-3p, hsa-miR-3671, hsa-miR-1910-3p, hsa-miR-6789-3p, hsa-miR-3156-5p, hsa-miR-3606-3p, hsa-miR-4279, hsa-miR-145-5p, hsa-miR-551b-5p, hsa-miR-660-3p, hsa-miR-1273h-5p, hsa-miR-1281, hsa-miR-340-5p, hsa-miR-449a, hsa-miR-7154-3p, hsa-miR-4750-3p, hsa-miR-6741-3p, hsa-miR-4511, hsa-miR-377-5p, hsa-miR-766-5p, hsa-miR-302b-5p, hsa-miR-107, hsa-miR-6086, hsa-miR-506-3p,
hsa-miR-607, hsa-miR-19b-3p, hsa-miR-4657, hsa-miR-624-5p, hsa-miR-191-5p, hsa-miR-3941, hsa-miR-4254, hsa-miR-7157-5p, hsa-miR-218-5p, hsa-miR-6809-3p, hsa-miR-6807-5p, hsa-miR-646, hsa-miR-7106-5p, hsa-miR-4724-5p, hsa-miR-4753-5p, hsa-miR-1343-3p, hsa-miR-23b-5p, hsa-miR-34c-3p, hsa-miR-6499-3p, hsa-miR-942-5p, hsa-miR-7152-5p, hsa-let-7a-5p
